# protein secretion by the type III secretion system

Organism: Pseudomonas aeruginosa PAO1
Source: Gene Ontology annotations
Aspect: biological process
Evidence codes: IBA biological aspect of ancestor; IDA direct assay; IEA electronic annotation; IGC genomic context; IMP mutant phenotype; ISS sequence or structural similarity

The process in which proteins are transferred into the extracellular milieu or directly into host cells by the bacterial type III secretion system; secretion occurs in a continuous process without the distinct presence of periplasmic intermediates and does not involve proteolytic processing of secreted proteins.

Genes annotated directly (33):
- pscL (type III secretion system protein): involved in, IEA; IGC PMID:8971719
- PA1700 (hypothetical protein): involved in, IMP PMID:17237176
- pscJ (type III export protein PscJ): involved in, IGC PMID:8971719
- PA1701 (hypothetical protein): involved in, IMP PMID:17237176
- PA1702 (hypothetical protein): involved in, IMP PMID:17237176
- PA1699 (hypothetical protein): involved in, IMP PMID:17237176
- pscQ (type III secretion system protein): involved in, IEA; ISS PMID:22320351
- pscE (type III export protein PscE): involved in, IGC PMID:8971719
- pscP (translocation protein in type III secretion): involved in, ISS PMID:10217778
- dnaK (molecular chaperone DnaK): involved in, IMP PMID:28758636
- pcrH (regulatory protein PcrH): involved in, IMP PMID:14673772
- pscD (type III export protein PscD): involved in, IGC PMID:8971719
- PA1697 (type III secretion system ATPase): involved in, IEA
- lon (Lon protease): involved in, IMP PMID:23145092
- PA1711 (hypothetical protein): involved in, IMP PMID:15911752
- exsC (exoenzyme S synthesis protein ExsC): involved in, IMP PMID:15225323; IEA
- rsmA (carbon storage regulator): involved in, IMP PMID:19426209
- PA5134 (carboxyl-terminal protease): involved in, IMP PMID:24082078
- popN (type III secretion outer membrane protein PopN): involved in, IMP PMID:17237176; IEA
- pscC (type III secretion outer membrane protein PscC): involved in, IMP PMID:8971719; IBA; IEA
- pscB (type III export apparatus protein): involved in, IEA; IGC PMID:8971719
- PA3842 (chaperone): involved in, IEA
- pcrV (type III secretion protein PcrV): involved in, IMP PMID:21479247
- pscK (type III export protein PscK): involved in, IGC PMID:8971719
- pscH (type III export protein PscH): involved in, IEA; IGC PMID:8971719
- pscF (type III export protein PscF): involved in, IDA PMID:16239085; IEA; IGC PMID:8971719
- pscG (type III export protein PscG): involved in, IGC PMID:8971719
- pscO (translocation protein in type III secretion): involved in, ISS PMID:9683485
- pscI (type III export protein PscI): involved in, IEA; IGC PMID:8971719
- rcpA (type II/III secretion system protein): involved in, IBA
- typA (regulatory protein TypA): involved in, IMP PMID:23570569
- PA4857 (hypothetical protein): involved in, IMP PMID:26858696
- fliI (flagellum-specific ATP synthase): involved in, IEA

Identifier: GO:0030254
Synonyms: protein secretion by the T3S; protein secretion by the T3SS; protein secretion by the TTSS; protein secretion by the type III protein secretion system; type III protein secretion system
Parent terms: is a protein secretion; is a protein transmembrane transport
